chorismate biosynthetic process
Candida albicans SC5314, Gene Ontology annotations

The chemical reactions and pathways resulting in the formation of the unsymmetrical ether derived from phosphoenolpyruvate and 5-phosphoshikimic acid formed as an intermediate in the biosynthesis of aromatic amino acids and many other compounds.

Identifier: GO:0009423
Synonyms: chorismate anabolism; chorismate biosynthesis; chorismate formation; chorismate synthesis; shikimate pathway
Parent terms: is a dicarboxylic acid biosynthetic process; is a chorismate metabolic process
Aspect: biological process
Evidence codes: IBA biological aspect of ancestor

Genes annotated directly (2):
- ARO1 (Aro1p): involved in, IBA
- ARO2 (bifunctional chorismate synthase/riboflavin reductase): involved in, IBA
